# piecemeal microautophagy of the nucleus

Organism: Gallus gallus
Source: Gene Ontology annotations
Aspect: biological process
Evidence codes: IBA biological aspect of ancestor

Degradation of a cell nucleus by microautophagy.

Genes annotated directly: involved in, IBA (12):
ATG2A ATG4A ATG4B ATG4C ATG7 ATG9A LOC107055991 RB1CC1 SNX7 ULK1 ULK2 ULK3

Identifier: GO:0034727
Synonyms: PMN
Parent terms: is a microautophagy; is a nucleophagy
